# endothelial cell chemotaxis

Organism: Homo sapiens
Source: Gene Ontology annotations
Aspect: biological process
Evidence codes: IDA direct assay; IEA electronic annotation; IMP mutant phenotype; ISS sequence or structural similarity

The directed movement of an endothelial cell guided by a specific chemical concentration gradient. Movement may be towards a higher concentration (positive chemotaxis) or towards a lower concentration (negative chemotaxis).

Genes annotated directly (10):
- VEGFA (vascular endothelial growth factor A): involved in, IDA (part of positive regulation of blood vessel endothelial cell migration; occurs in endothelial cell of umbilical vein; part of positive regulation of angiogenesis; part of cellular response to vascular endothelial growth factor stimulus) PMID:18440775; IDA (occurs in endothelial cell of umbilical vein) PMID:21245381
- EGR3 (early growth response 3): involved in, IMP (occurs in endothelial cell of umbilical vein) PMID:18059339
- NRP1 (neuropilin 1): involved in, IMP (part of cellular response to vascular endothelial growth factor stimulus; occurs in endothelial cell of umbilical vein; part of cellular response to hepatocyte growth factor stimulus; part of cellular response to platelet-derived growth factor stimulus) PMID:21245381
- CORO1B (coronin 1B): involved in, IDA (occurs in endothelial cell) PMID:23667561; IMP PMID:23667561
- NR4A1 (nuclear receptor subfamily 4 group A member 1): involved in, IMP (occurs in endothelial cell of umbilical vein) PMID:18059339
- RAB13 (RAB13, member RAS oncogene family): involved in, ISS; IEA
- CCN3 (cellular communication network factor 3): involved in, IDA PMID:12695522
- PLEKHG5 (pleckstrin homology and RhoGEF domain containing G5): involved in, ISS
- GAB1 (GRB2 associated binding protein 1): involved in, IMP (results in movement of microvascular endothelial cell) PMID:17178724
- HMGB1 (high mobility group box 1): involved in, IEA

Further genes annotated to more specific terms (1):
CXCL13

Identifier: GO:0035767
Parent terms: is a endothelial cell migration; is a cell chemotaxis
Child terms with annotated genes: endothelial cell chemotaxis to fibroblast growth factor (1)
